Organism: Pseudomonas aeruginosa PAO1
Source: Gene Ontology annotations
Aspect: biological process
Evidence codes: IEA electronic annotation

Genes annotated directly (1):
- PA3456 (tRNA 5-methylaminomethyl-2-thiouridine biosynthesis bifunctional protein MnmC): involved in, IEA

Further genes annotated to more specific terms (22):
- gidA
- PA0344 (hypothetical protein)
- PA0774 (tRNA (mo5U34)-methyltransferase)
- PA0775 (tRNA (cmo5U34)-methyltransferase)
- PA0975 (radical activating enzyme)
- PA0976 (7-cyano-7-deazaguanine synthase)
- PA1564 (sulfurtransferase TusA)
- PA1643 (tRNA 2-selenouridine synthase)
- PA2605 (sulfurtransferase TusD)
- PA2606 (sulfur relay protein TusC)
- PA2607 (hypothetical protein)
- PA2608 (hypothetical protein)
- PA2666 (6-carboxytetrahydropterin synthase QueD)
- PA2806 (7-cyano-7-deazaguanine reductase)
- PA3638 (tRNA(Ile)-lysidine synthase)
- PA3767 (hypothetical protein)
- PA4950 (hypothetical protein)
- PA5440 (peptidase)
- PA5567
- queA (S-adenosylmethionine--tRNA ribosyltransferase-isomerase)
- tgt (queuine tRNA-ribosyltransferase)
- trmU (tRNA-specific 2-thiouridylase MnmA)

GO term: tRNA wobble base modification
The process in which the nucleotide at position 34 in the anticodon of a tRNA is post-transcriptionally modified. The wobble nucleoside of the tRNA sequence  (position 34) corresponds to the first position of the anticodon.
Identifier: GO:0002097
Parent terms: is a tRNA modification
Child terms with annotated genes: tRNA wobble uridine modification (14); tRNA wobble guanine modification (7); tRNA wobble adenosine to inosine editing (1); tRNA wobble cytosine modification (1)
